# PKG2 (protein kinase cGMP-dependent 2)

Organism: Homo sapiens
Source: KEA3, The Kinase Library library
Content: substrates predicted from peptide-array kinase motifs

Predicted substrates (885):
ABCA1 ABCB1 ABLIM3 ACIN1 ACTL8 ADD1 ADGRG1 ADGRG7 ADRB1 ADRB2 AEBP2 AGAP2 AGAP3 AHNAK AKAP12 AKAP13 AKAP17A AKAP5 AKAP9 AKNA ALKBH5 ALOX5 ALPK3 ALS2 ANK2
ANKRD33B APC APTX AQP2 AQP4 ARFGEF2 ARHGAP11A ARHGAP17 ARHGAP21 ARHGAP23 ARHGAP35 ARHGAP39 ARHGAP45 ARHGAP6 ARHGAP9 ARHGEF11 ARHGEF12 ARHGEF17 ARHGEF2 ARHGEF26 ARHGEF5 ARHGEF7 ARID4A ARID4B ARL6IP6
ARPP19 ASH1L ASPHD1 ASXL2 ATAD2 ATF1 ATF7IP ATG2A ATL2 ATOSB ATP1A1 ATR ATRX ATXN1 AURKAIP1 AURKB AURKC BAG6 BAHD1 BAIAP2L2 BAZ1A BCL2L11 BDP1 BEGAIN BICDL2
BMI1 BNC1 BNIP3L BOD1L1 BOK BORCS6 BRCA1 BRD1 BRD2 BRPF1 BRWD3 BTK C2CD2 CAAP1 CAD CAMK2A CAMK2D CAMK2G CAMKK1 CAMKK2 CAMSAP2 CARD11 CARMIL2 CASKIN1 CASKIN2
CASP6 CASP9 CASR CBARP CBFA2T3 CBX3 CCDC120 CCDC80 CCDC86 CCDC88A CCDC88B CCDC88C CCNY CCNYL1 CCPG1 CDC25A CDC25B CDC27 CDC42BPA CDC42EP4 CDCA2 CDCA7 CDCA8 CDK12 CDK13
CDK14 CDK16 CDK17 CDK18 CDK9 CDKN1C CDR2L CENPA CEP128 CEP170B CFTR CGN CGNL1 CHD1 CHERP CHKB CHN2 CLASP1 CLASP2 CLDN23 CLK3 CLK4 CNOT12 COIL COMMD3-BMI1
CRACD CREB1 CREBZF CRYBG1 CRYBG3 CTDSPL2 CTNNB1 CTR9 CUX1 CYTH2 DAAM2 DAPK3 DCLRE1A DDA1 DDX20 DDX54 DENND1A DENND1B DENND2B DENND4A DENND4C DENND5B DENND6A DEPDC5 DEPTOR
DGAT1 DGKZ DGUOK DHX9 DLC1 DLG5 DLGAP4 DMAP1 DMXL1 DMXL2 DNAJC1 DNPEP DNTTIP1 DOCK1 DOCK2 DOT1L DR1 DRD4 DSN1 DSP DUOX1 DUS3L DUSP7 DUSP9 EEPD1
EHBP1L1 EI24 EIF2AK2 EIF4G1 ELF3 EML3 EMSY ENSA EOMES EP400 EPB41L2 EPB41L4B EPS15L1 EPS8L1 EPSTI1 ERBB2 ERRFI1 ESR1 ESR2 FAM110A FAM47A FAM53C FCHO1 FEZ2 FHIP1B
FHOD1 FHOD3 FKBP15 FOSL2 FOXO1 FOXP1 FOXP3 FOXP4 FRMD4B FRS2 FRY FTSJ3 FXYD1 GAB3 GABRB1 GABRB3 GANAB GARRE1 GAS2L1 GAS7 GATA2 GATA3 GATA4 GEMIN2 GIMAP8
GJD2 GLI1 GOLGA3 GON4L GP1BA GPATCH2 GPATCH8 GPR15 GPR161 GPR174 GPRIN2 GRAMD1B GRID2IP GRIK1 GRIN1 GRK7 GRM7 GRN GTF2I GTF3C2 GUCA1B H2BC3 H4C1 H4C11 H4C12
H4C13 H4C14 H4C15 H4C2 H4C3 H4C4 H4C5 H4C6 H4C8 H4C9 HAUS6 HBP1 HDAC6 HDAC8 HEATR3 HELLS HERC1 HEXD HEXIM1 HID1 HIRA HLCS HMGN1 HMGXB4 HNRNPU
HPS5 HSD17B11 HSP90AB1 HTT HUWE1 IER2 IFI16 IGF2R IL1A IL2RA ILDR1 IMMT INCENP INF2 INTS1 INTS3 IRAG1 IRAG2 IRF2BP2 IRF2BPL IRS1 IRS2 ITCH ITGB1BP1 ITGB3BP
ITPR1 JADE2 JMJD6 KANK1 KAT5 KAT6A KATNA1 KATNIP KCNAB1 KCNAB2 KCNH2 KCNJ13 KCNJ16 KCNK12 KCNK2 KCNK3 KCNK9 KCNMB4 KCNN2 KCTD15 KDELR1 KDM1A KDM3B KDM5A KIAA1217
KIAA1671 KIF13B KIF14 KIF23 KIF27 KIF2A KIF2C KIF3A KIF4A KIF7 KIT KLC2 KLHDC7B KLHL3 KMT2A KMT2B KMT2C KMT2D KNL1 KRAS KRTCAP3 KSR2 LAG3 LAMTOR4 LARP1
LARP4B LARP7 LAS1L LATS2 LDB1 LEMD2 LIMCH1 LIMK1 LIMK2 LIN9 LIPE LLGL2 LMO7 LRCH4 LRPAP1 LRRC47 LRRFIP2 LTF LYAR LYL1 MAGED2 MAP2 MAP3K11 MAP3K2 MAP3K7
MAP4K1 MAP4K2 MAP4K3 MAP7D1 MAPKAP1 MARCHF7 MARCKS MARCKSL1 MARK1 MARK4 MAST1 MAST2 MAST4 MATR3 MCTP2 MDC1 MDH1 MED13 MELK MEPCE METAP2 MEX3C MEX3D MGA MICAL3
MICALL1 MIDEAS MIIP MISP MISP3 MKI67 MLH3 MLLT3 MLPH MLXIPL MORC2 MORC3 MPIG6B MRPL34 MSANTD4 MTF2 MTMR10 MTMR14 MTSS1 MTUS1 MUC16 MVD MYBBP1A MYBPC3 MYD88
MYLK MYO1E MYO1F MYO3A MYO7B MYO9B MYOF NAV1 NBEAL2 NCAPH NCF1 NCK1 NCOR1 NCOR2 NDE1 NEK4 NEK9 NELFA NEO1 NES NET1 NFATC1 NFATC2 NFATC4 NGEF
NHERF1 NHS NHSL3 NIBAN1 NLRP3 NOLC1 NOP2 NOP56 NOPCHAP1 NSD2 NUFIP2 NUMA1 NUP133 NUSAP1 OBSCN ORC1 ORC3 OSBPL11 OSBPL3 OSBPL5 OTUD4 OXR1 P2RY2 P3H3 P4HA1
PABIR1 PABIR2 PAK3 PAK4 PAK5 PAK6 PALB2 PALM2AKAP2 PANK2 PARD3 PARP10 PATJ PBRM1 PCGF2 PCLO PCM1 PCNX1 PDCD4 PDE1C PDE3A PDE3B PDE4D PELI1 PFAS PFKFB2
PFKFB3 PHACTR2 PHB2 PHC2 PHC3 PHETA1 PHF14 PHF2 PHF20 PHF3 PHF8 PHLDB1 PHLDB2 PHLPP2 PI4KA PIANP PIGB PIK3C2B PIMREG PIN1 PIP5K1C PITPNB PITPNC1 PITPNM2 PKD1
PKD2 PKLR PKP2 PKP3 PLCB2 PLCB3 PLCG2 PLCL1 PLCL2 PLD1 PLEC PLEK PLEKHA3 PLEKHA6 PLEKHF2 PLEKHG2 PLEKHG3 PLIN1 PLIN5 PLK1 PLPP7 PLXNB1 PML POLA1 POLR1E
POU2F1 POU2F3 POU3F2 POU5F1 PPHLN1 PPIP5K2 PPM1H PPP1R10 PPP1R11 PPP1R12A PPP1R12B PPP1R12C PPP1R13B PPP1R16A PPP1R16B PPP1R3A PPP1R8 PPP2R5D PRAM1 PRDM2 PRDX5 PREX1 PRICKLE1 PRICKLE2 PRICKLE3
PRKAG2 PRKAR2A PRKAR2B PRKCA PRKD1 PRKD2 PRKD3 PRKDC PROM2 PRP4K PRPF38B PRR36 PRR5 PRRC2C PRRG4 PRRT3 PSEN1 PTPDC1 PTPN12 PTPN14 PTPN22 PTS PYGB PYGL PYGM
PYGO2 RAB11FIP3 RAB18 RALA RAP1A RAP1B RAP1GAP RAP1GAP2 RAPGEF1 RAPGEF2 RAPGEF6 RARA RARG RASAL2 RASAL3 RASD2 RASGRF1 RASGRF2 RASGRP2 RASIP1 RASSF1 RASSF4 RBM15 RBM15B RBM17
RBM34 RBM8A RBSN RECQL4 REM2 RET RFFL RFX5 RGCC RGL2 RGS10 RGS18 RHBDF2 RHOA RIF1 RIPK1 RIPOR2 RND3 RNF111 RNF157 RNF19A RNF217 RNF223 RNF31 ROCK2
RPL15 RPL34 RPS6 RPTOR RRAD RREB1 RSBN1 RSF1 RTN4 RUNDC1 RYR1 RYR2 S1PR1 SACK1E SACK1G SACK1H SALL3 SAMSN1 SAPCD2 SASH1 SBSPON SCAF1 SCAF11 SCAP SCARF1
SCN5A SCN8A SCRIB SEC23A SECISBP2L SELL SENP2 SENP7 SEPTIN1 SEPTIN2 SETD1A SETD2 SF1 SGO1 SGO2 SGPP1 SH2D3A SH2D3C SH3PXD2A SH3RF1 SH3RF3 SHCBP1 SHKBP1 SHROOM3 SIK2
SIPA1 SIPA1L1 SKA3 SKI SLA SLA2 SLC12A3 SLC14A2 SLC18B1 SLC43A2 SLC66A2 SLC6A15 SLC8B1 SLX9 SMARCAD1 SMARCB1 SMARCC1 SMARCC2 SMC4 SMCHD1 SON SORBS2 SOS1 SOWAHB SOX9
SP100 SPAST SPATA7 SPECC1 SPEG SPIN1 SPN SPTBN1 SRBD1 SRF SRRM1 SRRM2 SRSF10 SRSF11 SRSF12 SRSF2 SSH3 SSTR5 STAR STIM1 STIM2 STK11 STK11IP STK24 STRADA
STX1A STXBP5 SUCO SUPT16H SVIL SYMPK SYNPO2 SYT6 SYTL1 SYTL2 TACSTD2 TASOR TBC1D30 TBC1D9B TBX15 TBX21 TBXA2R TCOF1 TERF2IP TESK2 TEX2 TGFB1I1 THEMIS2 THOC5 TIAM2
TICRR TKFC TMEM100 TMEM131 TMEM163 TMEM217 TNFRSF11A TNNI3 TNS1 TNS3 TOP2A TOPBP1 TOR4A TP53BP1 TP53BP2 TP53RK TPGS1 TPH2 TPR TRA2A TRA2B TRAK1 TRIM17 TRIM3 TRPC1
TRPC6 TRPS1 TRPV1 TSPYL2 TTC39A TTC39B TTC7A TTF1 TTN TWIST1 TXNRD3 UBA1 UBE2O UBR1 UBR5 UFL1 ULK1 UNC45A URI1 USP13 USP34 VANGL1 VASP VTN WASF2
WDR13 WDR26 WDR43 WDR62 WDR81 WNK1 WNK4 WRNIP1 WWC3 XAF1 YJU2B YWHAB YWHAG YWHAZ ZBTB44 ZC3H11A ZC3H11B ZC3H13 ZC3HAV1 ZCCHC17 ZFC3H1 ZFP36L1 ZFP91 ZMYM4 ZMYND8
ZNF106 ZNF212 ZNF318 ZNF337 ZNF512B ZNF518A ZNF561 ZNF562 ZNF609 ZNF687
